Organism: Sus scrofa
Source: Gene Ontology annotations
Aspect: molecular function
Evidence codes: IBA biological aspect of ancestor; IDA direct assay; IEA electronic annotation

Genes annotated directly (1):
- OXCT1 (3-oxoacid CoA-transferase 1): enables, IDA PMID:17718512; IDA PMID:20977214; IEA; IBA

GO term: succinyl-CoA:3-oxo-acid CoA-transferase activity
Catalysis of the reaction: succinyl-CoA + a 3-oxo acid = succinate + a 3-oxo-acyl-CoA.
Identifier: GO:0008260
Synonyms: 3-oxoacid CoA-transferase activity; Succinyl-CoA:3-ketoacid-CoA transferase
Parent terms: is a CoA-transferase activity
